microRNA set: 15634332
Species: Mus musculus
Database: miEAA, miRBase Pubmed precursor

microRNAs (47):
mmu-mir-100 mmu-mir-107 mmu-mir-125b-1 mmu-mir-125b-2 mmu-mir-135a-1 mmu-mir-135a-2 mmu-mir-138-1 mmu-mir-138-2 mmu-mir-155 mmu-mir-17 mmu-mir-181a-1 mmu-mir-181a-2 mmu-mir-199a-2 mmu-mir-199b mmu-mir-19b-1 mmu-mir-19b-2 mmu-mir-200c mmu-mir-210 mmu-mir-211 mmu-mir-212 mmu-mir-214 mmu-mir-216a mmu-mir-217 mmu-mir-218-1 mmu-mir-218-2
mmu-mir-219a-1 mmu-mir-219a-2 mmu-mir-221 mmu-mir-222 mmu-mir-223 mmu-mir-224 mmu-mir-25 mmu-mir-26a-2 mmu-mir-28a mmu-mir-29b-1 mmu-mir-29b-2 mmu-mir-32 mmu-mir-320 mmu-mir-33 mmu-mir-335 mmu-mir-7a-1 mmu-mir-7a-2 mmu-mir-9-1 mmu-mir-9-2 mmu-mir-9-3 mmu-mir-92a-1 mmu-mir-92a-2
